# GOBP_POSITIVE_REGULATION_OF_ALPHA_BETA_T_CELL_DIFFERENTIATION

Organism: Mus musculus
Source: MSigDB 2026.2.Mm, GO biological process

positive regulation of alpha-beta T cell differentiation

Members (54):
Tnfsf4, Klhl25, Ap3d1, Pnp, Mir326, Il23a, Ripk2, Ada, Il2rg, Ccr7, Opa1, Nckap1l, Itpkb, Cd83, Syk, Shh, Il4ra, Foxp3, Nfkbiz, Il6, Tgfbr2, Hlx, Runx3, Malt1, Prkcz,
Il18, Ihh, Rhoa, Brd4, Irf1, Cbfb, Ccl19, Rara, Cd1d1, Gimap3, Gli3, Anxa1, Zbtb7b, Gimap5, Zap70, Ep300, Brd2, Shb, Ikzf1, Runx1, Socs5, Socs1, Nfkbid, Ccr2, Ap3b1,
Sash3, Nlrp3, Gpr65, Nkap

Exact source: GO:0046638
